Disease: ectodermal dysplasia 12
Species: Xenopus laevis
Database: Alliance of Genome Resources disease annotations
Description: A hypohidrotic ectodermal dysplasia that has material basis in heterozygous mutation in the KDF1 gene on chromosome 1p36.11.
Identifier: DOID:0111652
Synonyms: ECTD12; ectodermal dysplasia 12, hypohidrotic/hair/tooth/nail type; KDF1-RELATED CONDITION
Parent terms: is a autosomal dominant disease; is a hypohidrotic ectodermal dysplasia
Evidence codes: IEA electronic annotation

Associated genes (2):
- kdf1.L (keratinocyte differentiation factor 1 L homeolog): implicated via orthology, IEA based on KDF1 (Hsa)
- kdf1.S (keratinocyte differentiation factor 1 S homeolog): implicated via orthology, IEA based on KDF1 (Hsa)
